Transcription factor: PBX4 (PBX homeobox 4)
Species: Homo sapiens
Database: ChEA3, GTEx co-expression library
Content: the 300 genes whose expression follows the factor's most closely across GTEx samples

Co-expressed genes (300):
PAX8, TG, LCN12, SLC26A7, EPOR, TSHR, NKX2-1, NKX2-1-AS1, CRYGN, COL23A1, MHENCR, HIRA, RGL3, IYD, RMST, SLC25A29, SLC5A8, ZNF804B, PRTG, INPP5J, KLHL14, LINC01571, SLC26A4, PLA2G6, GOLGA8M,
PKHD1L1, MIR3907, SALL4, FOXE1, LIPG, HHEX, MROH1, GRK1, ZNF486, LNCNEF, LINC01508, SLC12A8, GLCCI1, DNAAF4, C16orf89, SFTA3, PRKX, WDR72, ENTREP1, PLEKHH1, ZBED2, SUCNR1, RECQL5, SLC4A5, MBD6,
PLVAP, HOOK3, TPO, KCNJ16, KATNIP, IFT140, PDE8B, UBXN11, LPCAT2, NEK8, CPQ, RHPN1, ZNF114, LINC00896, GMEB2, PLA2R1, TMEM147-AS1, PCED1A, TMEM234, NPNT, TFF3, LINC01444, RAB11B, TRIB1, MSANTD2,
AFAP1L2, GOLGA8B, SNX1, SLC4A11, ATP13A4, PARP8, LINC02036, LRP5L, PLEKHG4B, CYTH2, RBM19, WDR86, USP49, VEGFA, TPMT, DUOX2, LINC00336, SLC16A11, DAPK2, MPPED2, CTSB, PABPC1L, ZNF90, CPAP, AKT2,
TMEM243, PPP1R13B, KCNC3, IVD, IFT25, MNMIP1, MUC15, OSBPL3, SPRING1, PAPOLG, RCBTB1, APTR, KATNAL2, SNX22, LRP2, GGT2P, CCDC57, CRABP1, IL15, IPCEF1, ZFAND2B, TMED4, KNSTRN, U2AF1L4, LINC01806,
GOLGA8A, CLN5, DEFB131A, FLT4, SNX5, PPIL2, GAL3ST3, ARHGAP8, BMP8A, SEMA3D, ZMIZ2, TCERG1L, SHISA2, DIO1, RASSF4, SPG7, KRT7-AS, NFRKB, LINC01886, GFRA2, ITPR3, KIF22, TLE6, POLI, LRRC75B,
TSTD1, HEMK1, KDM4B, NEAT1, ST3GAL1, GGT3P, LUC7L, FRAS1, PBX2, MDS2, BCL2L11, OR11L1, DMRT3, TCERG1L-AS1, PEF1, FSCN2, MBIP, ZNF76, DDX56, MTCH1, ID4, SDC2, ITSN2, RAP1GAP, GOLGA8Q,
ZMAT1, AGRN, MTERF4, CSGALNACT1, MMP15, PKNOX1, SCARF1, BMF, LY6S-AS1, DDX31, POLM, YY1, LINC00847, LRP8, KDM1B, TDRP, CCDC191, TAPBPL, CHKB, WFDC8, AKAP17A, UBA1, ABHD11, GOLGA2P5, DYNC2I2,
FAAH, AHI1-DT, TRMT9B, FHDC1, LUC7L2, SORD, PI4KB, ZYG11A, SLC75A1, PAN2, TBL1Y, AFF1, USP20, FBF1, NUP93, DRC11, COL4A3, MGAT4C, LIG1, APLP2, SLC17A5, TMEM267, RBM39, WDR6, CALR,
RPL32P3, SALL1, EFCAB13, DDX17, ATP8A1, ZNF737, PAX8-AS1, WDR27, ARAP2, ADCY10P1, FGFRL1, OR2A1, DIO2, PATZ1, GGA2, KCNJ15, C10orf95-AS1, PDIA3, PIGO, CPVL, NPHP4, RAD51-AS1, AP1S3, CDC50B, OR2T33,
PARM1, PARP6, CLK2, TBL1XR1, ACIN1, PIGQ, CDK10, FBN3, TMEM50B, BCAM, OFD1, PGAP3, OR2T8, PPP6R3, RNF144B, YJU2B, PRPSAP1, AMELY, HSP90B1, LIPI, ACP6, PFKFB2, ZNF551, D2HGDH, CATIP,
UST, SRSF5, RAB36, LINC01586, ZNF862, PRPF3, FAM111A, FNDC1, HNRNPH1, FREM2, NXF1, APBB3, CABIN1, ZNF182, ZNF254, ISM1, BRD2, TRMO, WDR59, ITFG2, HOOK2, ZNF606, IRF3, DZANK1, POFUT2
